Organism: Rattus norvegicus
Source: Gene Ontology annotations
Aspect: biological process
Evidence codes: IDA direct assay; IEA electronic annotation; IMP mutant phenotype; ISO sequence orthology

Genes annotated directly (23):
- Lrp1 (LDL receptor related protein 1): involved in, IMP PMID:20940000
- Nox1 (NADPH oxidase 1): involved in, IMP PMID:23706097; IMP PMID:34843718
- Smo (smoothened, frizzled class receptor): involved in, IMP PMID:24472833
- Myocd (myocardin): involved in, IMP PMID:23855625
- Pcsk5 (proprotein convertase subtilisin/kexin type 5): involved in, IMP PMID:14970114
- Agt (angiotensinogen): involved in, IDA PMID:24595849
- Fgf9 (fibroblast growth factor 9): involved in, IMP (part of cellular response to platelet-derived growth factor stimulus) PMID:28259995
- Iqgap1 (IQ motif containing GTPase activating protein 1): involved in, IMP PMID:23657573
- Tert (telomerase reverse transcriptase): involved in, IMP PMID:24376652
- Ddr2 (discoidin domain receptor tyrosine kinase 2): involved in, IMP PMID:18664364
- Nrp1 (neuropilin 1): involved in, IMP PMID:26410366
- Atp7a (ATPase copper transporting alpha): involved in, IMP PMID:20671235
- Kcnn4 (potassium calcium-activated channel subfamily N member 4): involved in, IMP PMID:23212096
- Map3k7 (mitogen activated protein kinase kinase kinase 7): involved in, IMP PMID:35078016
- Ssh1 (slingshot protein phosphatase 1): involved in, IMP PMID:21868701
- Mir125a (microRNA 125a): involved in, IMP PMID:30156956
- Ager (advanced glycosylation end product-specific receptor): involved in, IMP PMID:23212096
- Mir146a (microRNA 146a): acts upstream of, ISO
- Myo5a (myosin VA): involved in, IMP PMID:24790701
- Mdm2 (MDM2 proto-oncogene): involved in, IMP PMID:21498419
- Tlr2 (toll-like receptor 2): involved in, IMP PMID:24082081
- Fat1 (FAT atypical cadherin 1): involved in, IMP PMID:24445059
- Pak1 (p21 (RAC1) activated kinase 1): involved in, IMP PMID:19901155

Genes annotated directly: involved in, ISO (13):
Adamts1, Mir135b, Mir143, Mir20a, Mir21, Mir221, Mir26a1, Mir448, Mir451a, Mir499a, Nr4a3, Pdgfb, Xbp1

Genes annotated directly: involved in, IEA; ISO (4):
Igfbp5, Dock7, Dock5, Dock4

Shown not to apply (1):
- Xbp1 : involved in, ISO

GO term: positive regulation of vascular associated smooth muscle cell migration
Any process that activates or increases the frequency, rate or extent of vascular associated smooth muscle cell migration.
Identifier: GO:1904754
Synonyms: positive regulation of vascular smooth muscle cell migration; up regulation of vascular associated smooth muscle cell migration; up regulation of vascular smooth muscle cell migration; up-regulation of vascular associated smooth muscle cell migration; up-regulation of vascular smooth muscle cell migration; upregulation of vascular associated smooth muscle cell migration
Parent terms: is a positive regulation of smooth muscle cell migration; is a regulation of vascular associated smooth muscle cell migration
Regulates: positively regulates vascular associated smooth muscle cell migration
